trophoblast giant cell differentiation
Canis lupus familiaris, Gene Ontology annotations

The process in which a relatively unspecialized cell acquires specialized features of a trophoblast giant cell of the placenta. Trophoblast giant cells are the cell of the placenta that line the maternal decidua.

Identifier: GO:0060707
Parent terms: is a cell differentiation involved in embryonic placenta development
Aspect: biological process
Evidence codes: IEA electronic annotation

Genes annotated directly: involved in, IEA (4):
- E2F7 (E2F transcription factor 7)
- E2F8 (E2F transcription factor 8)
- PLK4 (polo like kinase 4)
- SOX15 (SRY-box transcription factor 15)
